Gene set: itgb3
Species: Homo sapiens
Database: Harmonizome dataset GeneRIF Biological Term Annotations
Description: integrin, beta 3 (platelet glycoprotein IIIa, antigen CD61). The ITGB3 protein product is the integrin beta chain beta 3. Integrins are integral cell-surface proteins composed of an alpha chain and a beta chain. A given chain may combine with multiple partners resulting in different integrins. Integrin beta 3 is found along with the alpha IIb chain in platelets. Integrins are known to participate in cell adhesion as well as cell-surface mediated signalling. [provided by RefSeq, Jul 2008] (NCBI Entrez Gene Database, 3690)
Set type: biological term
Association: gene-biological term associations from literature-supported statements describing functions of genes
Measurement: association by literature curation

Genes (27):
- ABCB1 (ATP binding cassette subfamily B member 1)
- APOE (apolipoprotein E)
- BCL2 (BCL2 apoptosis regulator)
- BRCA1 (BRCA1 DNA repair associated)
- BRCA2 (BRCA2 DNA repair associated)
- CAPG (capping actin protein, gelsolin like)
- CLU (clusterin)
- CYP2C19 (cytochrome P450 family 2 subfamily C member 19)
- HOXA10 (homeobox A10)
- ITGA2 (integrin subunit alpha 2)
- ITGA2B (integrin subunit alpha 2b)
- ITGB1 (integrin subunit beta 1)
- ITGB3 (integrin subunit beta 3)
- KAT2B (lysine acetyltransferase 2B)
- LAMA4 (laminin subunit alpha 4)
- LAMC2 (laminin subunit gamma 2)
- LIF (LIF interleukin 6 family cytokine)
- MAP4K3 (mitogen-activated protein kinase kinase kinase kinase 3)
- MIR320A (microRNA 320a)
- MIRLET7C (microRNA let-7c)
- MMP2 (matrix metallopeptidase 2)
- P2RY12 (purinergic receptor P2Y12)
- PRAME (PRAME nuclear receptor transcriptional regulator)
- SLC6A4 (solute carrier family 6 member 4)
- TLR2 (toll like receptor 2)
- TPH2 (tryptophan hydroxylase 2)
- VWF (von Willebrand factor)
